Organism: Mus musculus
Source: miEAA, miRWalk GO mature

microRNAs (1):
mmu-miR-15a-5p

microRNA set: GO0031902 late endosome membrane
